# Mixed sensory-motor polyneuropathy

Organism: Homo sapiens
Source: Enrichr library DisGeNET
Set type: genes associated with a disease
Resource: https://www.disgenet.org

Genes (12):
- AVP (arginine vasopressin)
- SPAST (spastin)
- BAG3 (BAG cochaperone 3)
- DNM2 (dynamin 2)
- PLEK (pleckstrin)
- TTR (transthyretin)
- TWNK (twinkle mtDNA helicase)
- TYMP (thymidine phosphorylase)
- SURF1 (SURF1 cytochrome c oxidase assembly factor)
- PMP22 (peripheral myelin protein 22)
- TUBB3 (tubulin beta 3 class III)
- MPZ (myelin protein zero)
